# protein localization to endosome (GO:0036010)

Organism: Homo sapiens
Source: miEAA, GO Annotations indirect mature

microRNAs (223):
hsa-miR-100-5p, hsa-miR-103a-3p, hsa-miR-1183, hsa-miR-1203, hsa-miR-1225-3p, hsa-miR-122b-5p, hsa-miR-1238-3p, hsa-miR-128-3p, hsa-miR-1286, hsa-miR-129-5p, hsa-miR-1301-3p, hsa-miR-130a-3p, hsa-miR-130b-3p, hsa-miR-132-3p, hsa-miR-1343-5p, hsa-miR-136-5p, hsa-miR-141-5p, hsa-miR-145-5p, hsa-miR-149-3p, hsa-miR-149-5p, hsa-miR-155-5p, hsa-miR-15b-5p, hsa-miR-181a-5p, hsa-miR-181b-5p, hsa-miR-181c-5p,
hsa-miR-181d-5p, hsa-miR-182-3p, hsa-miR-1827, hsa-miR-183-3p, hsa-miR-18a-5p, hsa-miR-18b-5p, hsa-miR-190a-3p, hsa-miR-192-5p, hsa-miR-193a-3p, hsa-miR-193b-3p, hsa-miR-203b-3p, hsa-miR-205-5p, hsa-miR-208a-3p, hsa-miR-208b-3p, hsa-miR-215-5p, hsa-miR-219a-2-3p, hsa-miR-219b-3p, hsa-miR-24-3p, hsa-miR-2467-5p, hsa-miR-25-5p, hsa-miR-26a-5p, hsa-miR-26b-5p, hsa-miR-27a-3p, hsa-miR-28-3p, hsa-miR-301a-3p,
hsa-miR-301b-3p, hsa-miR-302c-3p, hsa-miR-302f, hsa-miR-3074-5p, hsa-miR-30a-5p, hsa-miR-30d-5p, hsa-miR-3126-5p, hsa-miR-3136-5p, hsa-miR-3140-5p, hsa-miR-3144-3p, hsa-miR-3150a-3p, hsa-miR-3152-3p, hsa-miR-3153, hsa-miR-3175, hsa-miR-3185, hsa-miR-3188, hsa-miR-32-3p, hsa-miR-335-5p, hsa-miR-342-3p, hsa-miR-34a-5p, hsa-miR-3615, hsa-miR-3646, hsa-miR-3659, hsa-miR-3662, hsa-miR-3663-5p,
hsa-miR-3666, hsa-miR-3667-5p, hsa-miR-3681-5p, hsa-miR-3688-5p, hsa-miR-3689d, hsa-miR-3691-5p, hsa-miR-3713, hsa-miR-376c-3p, hsa-miR-378a-5p, hsa-miR-383-5p, hsa-miR-3925-3p, hsa-miR-3936, hsa-miR-3941, hsa-miR-3975, hsa-miR-423-3p, hsa-miR-423-5p, hsa-miR-4258, hsa-miR-4262, hsa-miR-4282, hsa-miR-4289, hsa-miR-4295, hsa-miR-4307, hsa-miR-4423-3p, hsa-miR-4433b-3p, hsa-miR-4439,
hsa-miR-4452, hsa-miR-4473, hsa-miR-4477a, hsa-miR-448, hsa-miR-4480, hsa-miR-4485-5p, hsa-miR-4496, hsa-miR-4513, hsa-miR-452-3p, hsa-miR-454-3p, hsa-miR-4643, hsa-miR-4649-3p, hsa-miR-4658, hsa-miR-466, hsa-miR-4667-5p, hsa-miR-4668-5p, hsa-miR-4669, hsa-miR-4671-3p, hsa-miR-4672, hsa-miR-4684-5p, hsa-miR-4691-5p, hsa-miR-4696, hsa-miR-4700-5p, hsa-miR-4722-5p, hsa-miR-4728-5p,
hsa-miR-4729, hsa-miR-4731-5p, hsa-miR-4735-3p, hsa-miR-4735-5p, hsa-miR-4768-3p, hsa-miR-4768-5p, hsa-miR-4773, hsa-miR-4775, hsa-miR-4789-3p, hsa-miR-4799-5p, hsa-miR-485-5p, hsa-miR-486-5p, hsa-miR-488-3p, hsa-miR-490-3p, hsa-miR-493-3p, hsa-miR-499a-3p, hsa-miR-499a-5p, hsa-miR-499b-3p, hsa-miR-5011-3p, hsa-miR-5011-5p, hsa-miR-512-3p, hsa-miR-5193, hsa-miR-5195-3p, hsa-miR-519a-3p, hsa-miR-519b-3p,
hsa-miR-519c-3p, hsa-miR-520f-3p, hsa-miR-544b, hsa-miR-548ao-3p, hsa-miR-548as-3p, hsa-miR-548av-3p, hsa-miR-548g-3p, hsa-miR-548l, hsa-miR-548n, hsa-miR-548u, hsa-miR-5589-5p, hsa-miR-5680, hsa-miR-5689, hsa-miR-5694, hsa-miR-574-5p, hsa-miR-583, hsa-miR-590-3p, hsa-miR-591, hsa-miR-598-3p, hsa-miR-6078, hsa-miR-6124, hsa-miR-6502-3p, hsa-miR-656-3p, hsa-miR-658, hsa-miR-660-3p,
hsa-miR-664a-3p, hsa-miR-670-3p, hsa-miR-6717-5p, hsa-miR-6733-5p, hsa-miR-6739-5p, hsa-miR-6749-3p, hsa-miR-6763-5p, hsa-miR-6785-5p, hsa-miR-6790-5p, hsa-miR-6792-3p, hsa-miR-6793-3p, hsa-miR-6805-5p, hsa-miR-6808-5p, hsa-miR-6825-5p, hsa-miR-6833-3p, hsa-miR-6843-3p, hsa-miR-6848-3p, hsa-miR-6849-5p, hsa-miR-6851-5p, hsa-miR-6855-3p, hsa-miR-6857-3p, hsa-miR-6873-3p, hsa-miR-6873-5p, hsa-miR-6875-5p, hsa-miR-6883-5p,
hsa-miR-6884-5p, hsa-miR-6893-5p, hsa-miR-7-5p, hsa-miR-7152-5p, hsa-miR-7158-3p, hsa-miR-7161-5p, hsa-miR-760, hsa-miR-7705, hsa-miR-7845-5p, hsa-miR-7854-3p, hsa-miR-8053, hsa-miR-8060, hsa-miR-8069, hsa-miR-8087, hsa-miR-8089, hsa-miR-873-5p, hsa-miR-877-5p, hsa-miR-93-5p, hsa-miR-939-5p, hsa-miR-940, hsa-miR-96-5p, hsa-miR-99a-5p, hsa-miR-99b-5p
